Organism: Macaca mulatta
Source: Gene Ontology annotations
Aspect: biological process
Evidence codes: IEA electronic annotation

Genes annotated directly (1):
- P2RY12 (purinergic receptor P2Y12): involved in, IEA

GO term: substrate-dependent cell migration, cell extension
The formation of a cell surface protrusion, such as a lamellipodium or filopodium, at the leading edge of a migrating cell.
Identifier: GO:0006930
Synonyms: substrate-bound cell migration, cell extension
Parent terms: is a plasma membrane bounded cell projection assembly; part of substrate-dependent cell migration
